Organism: Saccharomyces cerevisiae S288C
Source: Alliance of Genome Resources disease annotations
Evidence codes: IEA electronic annotation

Associated genes (1):
- TOP2 (DNA topoisomerase 2): implicated via orthology, IEA based on TOP2A (Hsa)

Disease: diffuse scleroderma
A rapid onset form of SYSTEMIC SCLERODERMA with progressive widespread SKIN thickening over the arms, the legs and the trunk, resulting in stiffness and disability.
Identifier: DOID:1580
Synonyms: diffuse cutaneous systemic sclerosis; Diffuse Systemic Sclerosis; sudden onset scleroderma; sudden onset sclerodermas
Parent terms: is a systemic scleroderma
